PMC8641381-HEP-73-247-s012.xlsx-Genes Down In IHBD CHIR-544 Genes Upregulated In Both IHBD NO CHIR And EHBD Organoids When Compared To IHBD CHIR Organoids
Homo sapiens, Enrichr library Rummagene signatures

Study: PMC8641381
Set type: gene sets mined from supplementary tables of open-access papers
Resource: https://rummagene.com/

Labelled down (528):
ABCA7, ABCB5, ABCC1, ABHD12B, ABHD2, ABO, ABTB3, ACACA, ACBD7, ACIN1, ACLY, ACOT11, ACSS2, ACVR1C, ADAMTS20, ADAMTS7, ADAMTSL3, ADCY6, ADIPOQ, AFF1, AFF4, ALS2CL, ANK1, ANKRD52, ANKRD61,
ANO1, ANXA10, AP4E1, ARAP2, ARAP3, AREL1, ARGLU1, ARHGAP23, ASAP1, ASXL2, ATAD5, ATCAY, ATP2B3, AUNIP, AUTS2, B3GALT5, B3GAT2, B3GNT7, BDNF, BGLAP, BLK, BLM, BMP2K, BMP8A, BMP8B,
BRCA1, BRICD5, BRIP1, BTAF1, CABP4, CACNA1E, CALB1, CAPN8, CAPN9, CAPRIN2, CARNS1, CATSPERH, CCDC14, CCHCR1, CCND1, CCNF, CCNL1, CCNL2, CCP110, CD209, CD22, CD300A, CDCA2, CDCA3, CDCA8,
CDH12, CDH17, CDK6, CDX2, CEACAM1, CEACAM21, CEACAM3, CEACAM4, CEACAM5, CEACAM6, CEACAM7, CENATAC, CENPI, CEP85, CES4A, CFAP44, CHAD, CHTF18, CIBAR2, CKAP2L, CLIC3, CLIC5, CNKSR1, CNKSR2, CNOT6,
COL17A1, COL28A1, COL4A3, COX6B2, CPT1B, CRACDL, CREBZF, CRYGS, CYBRD1, CYP2S1, CYP46A1, CYP4F3, CYTH3, DCBLD2, DCLK1, DDHD1, DDI2, DDX17, DENND3, DEPDC1, DEPDC1B, DGKD, DGKH, DICER1, DKK4,
DLGAP1, DNA2, DNAH1, DNAH17, DOCK5, DOCK9, DOP1B, DPF3, DPH7, DPP8, DUOX1, DUSP18, EDAR, EEA1, EHBP1L1, EMB, EME2, EML6, EMP1, ENGASE, ENTPD4, EPHA10, EPHA2, EPHA4, EPS8L3,
ESCO2, ESRP2, EVPL, F3, FABP5, FABP5P3, FAM111A, FAM131B, FAM227A, FAR1, FAT1, FBLN2, FCHSD1, FER, FER1L6, FGD6, FGF18, FGFBP1, FLI1, FLRT1, FOXC2, FOXJ2, FSTL4, FUT7, GABBR1,
GABRE, GAN, GCSAM, GEN1, GIPR, GJB3, GLB1L2, GLI2, GPA33, GPAM, GPC2, GPR35, GPR83, GREB1L, GRIP2, GSE1, H2BC5, HAUS6, HEPH, HHLA1, HIGD1B, HMGA2, HMGCR, HMGCS1, HMMR,
HP1BP3, HR, HRH1, HS3ST5, HSPG2, HYCC1, ID4, IFNE, IL22RA1, INCENP, IQGAP3, ITGB1BP2, ITGB4, ITPK1, ITPRIP, KCNJ10, KCNV1, KCTD15, KIAA1755, KIAA1958, KIF14, KIF18B, KIF20B, KIF23, KIF26A,
KL, KLF7, KLHL17, KLK10, KLK11, KLK13, KLK7, KNL1, KNSTRN, KRT18, L3HYPDH, L3MBTL1, LCOR, LDLR, LDLRAD4, LENG8, LGR4, LHX4, LINGO2, LMO7, LMTK1, LPAR5, LPIN1, LRP8, LRRC37A,
LRRC37A2, LRRC37A3, LRRC37B, LRRC39, LRRK1, LSS, LUZP2, LY6G5B, MALL, MAP3K3, MAPK8IP3, MASP2, MBOAT2, MDM4, MED13L, MEF2C, MFAP5, MICAL2, MIDEAS, MMEL1, MMRN2, MROH7, MRTFB, MSLN, MST1R,
MTCL2, MTMR11, MTUS2, MUC17, MUCL3, MYH11, MYO15B, MYO1A, MYO5C, MYOF, MYOM1, MYSM1, NAA16, NBEAL1, NBEAL2, NCAPD3, NELL2, NFAT5, NFATC2IP, NHS, NIPAL1, NKTR, NMU, NNAT, NPY1R,
NPY4R, NPY4R2, NR1I2, NRP2, NTSR1, NUP210, NUTM1, OGA, OGT, OR52B2, OSBPL3, OSBPL7, OTOP3, OTUD3, PABPC1L, PAN2, PAQR6, PARPBP, PCNT, PCSK9, PEAR1, PELI2, PHACTR2, PHACTR3, PHIP,
PHLPP1, PHLPP2, PHYHIP, PIAS3, PIK3C2B, PIKFYVE, PILRB, PITPNM3, PJVK, PLAC8, PLCE1, PLCG1, PLCH2, PLCXD1, PLEC, PLEKHA7, PLK1, PLK4, PNISR, POC1A, PODXL, POGZ, POLE, POMK, PPL,
PPP1R12B, PPP2R2C, PRDM15, PRICKLE2, PRICKLE4, PRPF38B, PRPF39, PSG1, PSG3, PSG4, PSG6, PSG7, PSG8, PSG9, PTK6, PTPN13, PTPN14, PTPRS, PVRIG, PXN, RAB3B, RALGPS2, RANBP2, RAPGEF2, RAPGEFL1,
RASAL2, RBM14, RBM14-RBM4, RBM6, REC8, REEP1, RGS11, RLBP1, RNF207, RNPC3, ROCK1, RPS6KL1, RSKR, RSRP1, RTEL1, RUBCN, RUMY1, RUMY2, RUMY3, RUMY4, SACK1A, SAMD5, SAP25, SCART1, SCD,
SCNN1A, SEC31B, SEMA3A, SEMA3C, SEMA3F, SEMA5A, SEMA6B, SERPINB9, SFXN3, SGO1, SH2D1B, SHISAL2A, SKA1, SKI, SKP2, SLC12A6, SLC15A1, SLC16A5, SLC17A7, SLC25A27, SLC25A36, SLC26A6, SLC2A14, SLC2A3, SLC38A2,
SLC5A3, SLC5A5, SMAD7, SMC1B, SMC4, SMCHD1, SMIM5, SMPD3, SNTB2, SNX22, SOS1, SOX17, SPAG17, SPATA46, SPC25, SPDL1, SPINK4, SPOCK2, SPRED3, ST3GAL6, ST6GALNAC1, ST8SIA1, STAG3, STK10, STK17B,
STK36, STON2, STRIP2, STX16, STX17, SUGP2, SULT1A1, SULT1A2, SULT1A3, SULT1A4, SULT2B1, SYT9, TASOR2, TBX18, TBX3, TDRD6, TEAD1, TERB1, TGM1, THOC2, TIA1, TIAM1, TICRR, TIMP4, TLE3,
TMC7, TMCC3, TMEM169, TMEM266, TMOD1, TMPPE, TMTC3, TNFRSF25, TNK2, TNNI2, TOM1L2, TOP3B, TP73, TRPM4, TSSK4, TTLL10, TTLL6, UACA, UBN2, UBR3, UGT8, UHRF2, UPK1B, USP44, USP45,
UST, UVSSA, VANGL1, VCAN, VIL1, VIPR1, VPS13A, VSTM5, VXN, WDR62, WNT10B, WNT7A, WSB1, XRCC2, XRCC3, YJEFN3, YTHDC2, ZBED6, ZBTB20, ZBTB8B, ZC3H12B, ZDHHC20, ZFC3H1, ZGRF1, ZNF169,
ZNF185, ZNF451, ZNF488
